# negative regulation of ductus arteriosus closure

Organism: Rattus norvegicus
Source: Gene Ontology annotations
Aspect: biological process
Evidence codes: IMP mutant phenotype

Any process that stops, prevents or reduces the frequency, rate or extent of ductus arteriosus closure.

Genes annotated directly (1):
- Ptger4 (prostaglandin E receptor 4): involved in, IMP PMID:16303610

Identifier: GO:1904336
Synonyms: down regulation of ductus arteriosus closure; down-regulation of ductus arteriosus closure; downregulation of ductus arteriosus closure
Parent terms: is a regulation of ductus arteriosus closure; is a negative regulation of artery morphogenesis
Regulates: negatively regulates ductus arteriosus closure
